Compound: procarbazine
Species: Homo sapiens
Database: DSigDB
Evidence: ChEMBL activity

Targets (2):
- ALOX15 (arachidonate 15-lipoxygenase): Potency 7943.3 nM
- CYP1A2 (cytochrome P450 family 1 subfamily A member 2): AC50 1584.89 nM
